H3K4me3_Treg Primary Cells (part 2 of 2)
Homo sapiens, Harmonizome dataset Roadmap Epigenomics Histone Modification Site Profiles

Set type: histone modification site profile
Association: gene-histone modification site profile associations by modification of histone near gene in cell or tissue
Measurement: histone DNA-binding by ChIP-seq

Genes, continued:
MOSPD2, MPC1, MPG, MPP1, MPP2, MPPE1, MPV17, MPV17L2, MPZL2, MRC2, MRE11, MRI1, MRM2, MRNIP, MRPL11, MRPL13, MRPL15, MRPL2, MRPL20, MRPL21, MRPL28, MRPL3, MRPL30, MRPL37, MRPL38,
MRPL4, MRPL45, MRPL45P2, MRPL46, MRPL47, MRPL49, MRPL55, MRPL58, MRPL9, MRPS10, MRPS11, MRPS14, MRPS15, MRPS16, MRPS17, MRPS18A, MRPS18C, MRPS2, MRPS21, MRPS23, MRPS24, MRPS26, MRPS27, MRPS7, MRTFB,
MRTO4, MS4A1, MSH2, MSH3, MSL3B, MSMO1, MSRB1, MSTO1, MSX1, MT1DP, MT1F, MT1X, MTA1, MTCH2, MTCL3, MTCP1, MTFR2, MTG2, MTHFD1L, MTIF2, MTMR2, MTMR6, MTMR9, MTRF1, MTSS1,
MTTP, MUL1, MUM1, MVB12A, MVK, MX1, MXD3, MXRA7, MYADM, MYBL2, MYCBP, MYD88, MYDGF, MYH7B, MYL6B, MYO1E, MYO6, MYOF, MYORG, MYPOP, MYZAP, MZT1, NAA20, NAA38, NAA40,
NAA60, NADK2, NAGLU, NAGPA, NANP, NAPB, NARS2, NAT9, NAXE, NBPF1, NBPF10, NBPF15, NBPF3, NBR2, NCALD, NCAM1, NCAM2, NCAPD2, NCBP2, NCBP3, NCK1, NCMAP, NCOA7, NCOR1, NCSTN,
NDOR1, NDP, NDRG3, NDUFA1, NDUFA2, NDUFA6, NDUFA7, NDUFA9, NDUFAB1, NDUFAF1, NDUFAF3, NDUFB5, NDUFB9, NDUFS1, NDUFS3, NDUFS4, NDUFS7, NDUFS8, NECAP1, NECTIN3, NEIL2, NEK10, NEK4, NEK9, NEMP1,
NENF, NEU1, NEURL3, NEURL4, NFATC2, NFATC4, NFE2L1, NFIL3, NFKBIB, NFKBID, NFXL1, NFYA, NGDN, NHEJ1, NHLRC1, NHLRC4, NHSL2, NIBAN3, NICN1, NIF3L1, NIPA1, NIPAL3, NIPAL4, NIPSNAP3A, NIPSNAP3B,
NIT1, NKAPL, NKIRAS1, NKIRAS2, NKX2-2, NKX6-1, NMB, NME1, NME1-NME2, NME4, NME6, NME9, NMNAT1, NMNAT3, NMT1, NNT, NOCT, NOL6, NOL7, NOL8, NOL9, NOP14, NOP16, NOP2, NOP53,
NPAT, NPEPPS, NPHP1, NPL, NPM2, NPM3, NPR1, NPR3, NPRL3, NPY1R, NQO1, NQO2, NR1D2, NR1H3, NR2C1, NR2F1, NR6A1, NRAS, NRBP2, NRDE2, NRG2, NRGN, NSA2, NSDHL, NSFL1C,
NSL1, NSMCE1, NSMCE4A, NSMF, NSUN4, NSUN5, NT5C, NT5C3B, NT5M, NTMT1, NTNG1, NTNG2, NUB1, NUBP2, NUCKS1, NUDCD1, NUDT1, NUDT12, NUDT13, NUDT16, NUDT18, NUDT2, NUDT22, NUDT5, NUDT7,
NUDT9, NUF2, NUMA1, NUP133, NUP188, NUP214, NUP50, NUP62CL, NUP85, NUP88, NUP93, NUSAP1, NWD1, NXF1, NXT1, OAS3, OAT, OAZ3, OCEL1, OCIAD1, OCIAD2, OFD1, OGFR, OMA1, OPA3,
OPHN1, OR4K15, ORAI1, ORC1, OSBPL1A, OSCP1, OSGEP, OSTC, OSTM1, OTUB2, OTUD5, OTX1, OVCA2, OXLD1, OXNAD1, P2RY1, P3H4, PA2G4, PAAF1, PABPC1L, PACRG, PACRGL, PACSIN2, PAF1, PAFAH1B1,
PAFAH1B3, PAFAH2, PAH, PAICS, PAIP1, PAIP2B, PAK1IP1, PAK4, PALB2, PAQR4, PARG, PARP10, PARP12, PARP4, PARP6, PARPBP, PARS2, PASK, PATL1, PBK, PBRM1, PBX4, PC, PCBD1, PCBD2,
PCBP1, PCBP1-AS1, PCDH18, PCDHB14, PCDHB15, PCDHB5, PCDHB9, PCDHGA4, PCDHGB3, PCDHGC3, PCED1A, PCED1B, PCGF1, PCGF6, PCIF1, PCOTH, PCSK4, PCTP, PDAP1, PDCD11, PDCD2, PDCD2L, PDCD4, PDCD6, PDE1B,
PDE3B, PDE4DIP, PDE6D, PDE8A, PDGFRL, PDHA1, PDHX, PDIA6, PDLIM2, PDPR, PDSS1, PDSS2, PDXDC1, PDZD9, PEBP1, PEDS1, PEDS1-UBE2V1, PEF1, PEG10, PELI3, PELO, PEMT, PEPD, PES1, PET100,
PEX11A, PEX11G, PEX13, PEX16, PEX26, PEX39, PFDN1, PFKFB3, PFKL, PFKM, PGAM5, PGAP3, PGBD1, PGBD2, PGCKA1, PGD, PGLS, PGM1, PGM2L1, PGM3, PGPEP1, PGRMC2, PHB1, PHETA1, PHF19,
PHF5A, PHGDH, PHKA1, PHKA2, PHKG2, PHLPP1, PHOSPHO1, PHOSPHO2, PHOSPHO2-KLHL23, PHRF1, PI16, PI4K2A, PIANP, PICK1, PIGA, PIGF, PIGG, PIGM, PIGU, PIGV, PIK3AP1, PIK3CG, PILRB, PIM3, PIMREG,
PIN1, PIN4, PINX1, PIP5K1C, PITHD1, PITPNC1, PJA1, PKIG, PKMYT1, PKN3, PLA2G12A, PLA2G4A, PLA2G4C, PLA2G6, PLAAT3, PLAGL1, PLBD2, PLCD3, PLCXD1, PLD1, PLD3, PLEKHA3, PLEKHF1, PLEKHG7, PLEKHH2,
PLEKHM2, PLEKHM3, PLIN3, PLK1, PLK4, PLOD1, PLOD3, PLPBP, PLPP5, PLS1, PM20D1, PM20D2, PMCH, PMF1, PMF1-BGLAP, PML, PMM2, PMS2, PMS2P4, PMS2P5, PNO1, PNPLA3, PNPLA4, PNPT1, POC1A,
PODNL1, POGLUT3, POGZ, POLA1, POLA2, POLDIP2, POLL, POLQ, POLR1A, POLR1C, POLR1G, POLR1H, POLR2D, POLR2F, POLR2I, POLR2J3, POLR3B, POLR3C, POLR3E, POLR3F, POLR3H, POLR3K, POM121C, POMGNT2, POMT2,
PON2, POP1, POP4, POP7, POR, PORCN, POU4F1, PPAN, PPAN-P2RY11, PPAT, PPFIBP1, PPIB, PPIH, PPIL3, PPIL6, PPM1F, PPM1M, PPM1N, PPME1, PPOX, PPP1R13L, PPP1R14B, PPP1R37, PPP1R3B, PPP1R3E,
PPP1R42, PPP1R7, PPP2R3B, PPP2R5C, PPP2R5E, PPP5C, PPP6R2, PPWD1, PQBP1, PRC1, PRCC, PRDX5, PRELID2, PRF1, PRH1-PRR4, PRICKLE4, PRIM1, PRKACB, PRKAR2B, PRKCE, PRKCSH, PRKDC, PRKRIP1, PRMT1, PRMT5,
PRMT7, PRMT9, PROCA1, PROX1, PRPF18, PRPF3, PRPF31, PRPF38A, PRPF4, PRPSAP1, PRPSAP2, PRR14, PRR19, PRR29, PRRC2B, PRSS30P, PRTFDC1, PRXL2A, PSCA, PSEN1, PSEN2, PSMA1, PSMA8, PSMB10, PSMB7,
PSMC3, PSMC3IP, PSMC4, PSMC5, PSMD10, PSMD3, PSMD4, PSMD7, PSME2, PSME3IP1, PSMG3, PSPC1, PSRC1, PSTPIP2, PTCD1, PTCD2, PTCD3, PTCH1, PTGR2, PTMS, PTP4A1, PTPDC1, PTPMT1, PTPN12, PTPN18,
PTPN23, PTPRCAP, PTRH1, PTRHD1, PUM3, PUS10, PUS3, PUS7, PWP1, PWP2, PWWP2A, PXMP4, PXN, PXYLP1, PYCR3, PYGL, PYROXD2, QARS, QDPR, QNG1, QPCTL, R3HCC1, R3HDM1, RAB15, RAB20,
RAB23, RAB28, RAB2B, RAB3A, RAB3B, RAB3C, RAB40C, RAB42, RAB4B, RAB4B-EGLN2, RAB5C, RAB8A, RAB9B, RABAC1, RABEP1, RABGGTA, RABIF, RABL2A, RABL2B, RABL3, RAD1, RAD17, RAD18, RAD51, RAD51AP1,
RAD54B, RAD54L, RAD9A, RAET1G, RAET1K, RAMAC, RANGAP1, RAP1GAP2, RAPGEF3, RARG, RASA1, RASAL1, RASGRP2, RASGRP4, RASL10B, RASSF1, RASSF4, RASSF6, RBBP7, RBIS, RBM11, RBM19, RBM34, RBM42, RBM43,
RBM47, RBMS1, RBMS2, RBP7, RBSN, RCBTB1, RCC1L, RCC2, RCL1, RCN2, RCN3, RDH13, RDH14, RDM1, REC8, RECQL5, REEP2, REEP4, RELA, RELB, RELL2, RENBP, REPIN1, RERG, REX1BD,
RFC2, RFC4, RFPL2, RFT1, RFWD3, RFX1, RFX3, RFX5, RFX7, RFX8, RFXANK, RGL2, RGS2, RGS5, RGS9, RHBDF2, RHEBL1, RHOB, RHOT1, RHOT2, RHOV, RHPN1, RHPN1-AS1, RIBC2, RIC8A,
RICTOR, RIDA, RIIAD1, RIMKLB, RIMOC1, RING1, RINL, RIOK2, RIOX1, RIPK3, RITA1, RLN2, RMI2, RMND5B, RMP64, RNASEH1, RNASEK, RNASEK-C17orf49, RNASEL, RND1, RND2, RNF103, RNF113A, RNF115, RNF123,
RNF126P1, RNF130, RNF138P1, RNF139, RNF141, RNF145, RNF152, RNF169, RNF182, RNF216, RNF220, RNF25, RNF26, RNF31, RNF43, RNFT2, RNLS, RNPEP, RNU11, RNU4ATAC, RNU6ATAC, RO60, ROCK1P1, ROMO1, ROPN1L,
ROR1, RORB, RP9P, RPA2, RPAIN, RPAP1, RPGR, RPIA, RPL10, RPL15, RPL23AP7, RPL26L1, RPL7, RPL7L1, RPN2, RPP25L, RPP40, RPPH1, RPRD1B, RPRM, RPS12, RPS2, RPS21, RPS23, RPS28,
RPS6KA2, RPS6KA4, RPS6KA5, RPS6KB1, RPS6KC1, RPUSD1, RPUSD4, RRAGD, RRAS, RRM1, RRN3, RRN3P2, RRP1, RRP7A, RRP7BP, RSAD2, RSPH3, RSPH4A, RSPRY1, RSU1, RTF1, RTKN2, RTL8A, RTL8C, RTN4IP1,
RTTN, RUFY1, RUFY4, RUNX3, RUSC1-AS1, RUSF1, RUVBL1, RUVBL2, RXYLT1, SAC3D1, SAMD1, SAMD12, SAMD13, SAP30BP, SARM1, SARS2, SAXO6, SBDSP1, SBNO2, SCAF8, SCAI, SCAMP1, SCAMP5, SCAND3, SCARB1,
SCARNA17, SCARNA9L, SCCPDH, SCD, SCD5, SCIN, SCPEP1, SCRN2, SCYL2, SDE2, SDHAP2, SDR42E1, SDSL, SEC22A, SEC24C, SEC61B, SEH1L, SELENOM, SEMA3A, SEMA4B, SEMA6C, SENP1, SENP2, SENP3, SENP3-EIF4A1,
SENP5, SEPTIN6, SERF2, SERHL2, SERPINB6, SERPINB8, SERPINE1, SERPINH1, SETD1A, SETD6, SETD9, SETDB1, SF3B5, SFR1, SFXN2, SFXN4, SGCE, SGO1, SGO2, SGPL1, SGSM1, SGSM3, SH3BGR, SH3BGRL3, SH3BP1,
SH3BP5L, SHARPIN, SHBG, SHCBP1, SHPRH, SIAH3, SIDT2, SIGLEC17P, SIPA1L3, SIRAL1, SIRAL2, SIRPB1, SIRT1, SIRT2, SIRT5, SIRT6, SIX3, SIX4, SKA1, SKA3, SKAP2, SKIC3, SKIC8, SLC10A7, SLC12A9,
SLC16A1, SLC16A14, SLC16A3, SLC16A5, SLC17A5, SLC18B1, SLC1A3, SLC22A4, SLC25A13, SLC25A14, SLC25A15, SLC25A16, SLC25A19, SLC25A27, SLC25A37, SLC25A4, SLC25A43, SLC25A5-AS1, SLC26A2, SLC26A4, SLC26A6, SLC27A1, SLC27A3, SLC2A12, SLC30A6,
SLC31A1, SLC35A3, SLC35A5, SLC35B4, SLC35D4, SLC35E1, SLC35F6, SLC37A2, SLC37A3, SLC38A12, SLC38A7, SLC38A9, SLC39A11, SLC39A14, SLC39A3, SLC46A1, SLC4A10, SLC4A1AP, SLC4A8, SLC5A6, SLC71A3P, SLC7A11, SLC7A6OS, SLC9B1, SLCO4C1,
SLF1, SLFN12, SLFN5, SLITRK3, SLX4, SMAD1, SMAD5, SMAD6, SMARCD3, SMC1B, SMC2, SMCO4, SMG5, SMG7, SMG7-AS1, SMIM10L2A, SMIM14, SMIM20, SMIM26, SMIM29, SMIM8, SMPD1, SMTN, SMUG1, SMYD5,
SNAI2, SNAP23, SNAP25, SNAPC1, SNAPC2, SNF8, SNHG10, SNHG11, SNHG9, SNORA13, SNORA14B, SNORA16A, SNORA17A, SNORA21, SNORA24, SNORA26, SNORA50C, SNORA6, SNORA71D, SNORA78, SNORA81, SNORD101, SNORD104, SNORD18A, SNORD27,
SNORD28, SNORD42B, SNORD45B, SNORD46, SNORD54, SNORD55, SNORD58A, SNORD58B, SNORD59A, SNORD60, SNORD61, SNORD68, SNORD74, SNRNP25, SNRPD2, SNRPE, SNTB2, SNX1, SNX15, SNX17, SNX19, SNX20, SNX21, SNX24, SNX27,
SNX29, SNX3, SNX32, SOD2, SORBS1, SORD, SOWAHA, SOX12, SOX30, SP2, SP3, SP5, SP8, SPA17, SPACA9, SPAG5, SPAG5-AS1, SPAG7, SPAG8, SPATA2, SPATA20, SPATA24, SPATA32, SPATA33, SPATA4,
SPATA6, SPATA7, SPATC1L, SPATS2L, SPC24, SPC25, SPCS1, SPDL1, SPDYA, SPECC1, SPECC1L, SPEF2, SPG11, SPG21, SPICE1, SPIN2B, SPINK2, SPMIP4, SPNS3, SPPL2B, SPRING1, SPRY1, SPRY3, SPRY4, SPRYD3,
SPRYD4, SPRYD7, SPSB3, SPTLC1, SPTLC2, SPTSSB, SRBD1, SRD5A3, SREK1IP1, SRF, SRGAP1, SRP72, SRPRA, SRRM2, SSH3, SSNA1, SSR2, SSR4, ST20-MTHFS, ST3GAL3, ST6GALNAC1, ST6GALNAC3, ST7-AS1, STAG3L2, STAG3L4,
STAP1, STAR, STARD10, STARD13, STARD9, STAT2, STAT5A, STAU1, STAU2, STIL, STK11IP, STK3, STK32C, STK36, STON1-GTF2A1L, STOX1, STRADA, STRIP2, STUB1, STX12, STX3, STX4, STX8, STYK1, SUCLG1,
SUGP1, SUGP2, SUGT1P1, SULT1A1, SUMF1, SUOX, SUPT20H, SUPT3H, SUPT4H1, SUPT7L, SURF1, SURF2, SVIL, SWAP70, SYCE2, SYF2, SYMPK, SYNE2, SYNGR2, SYNPO2, SYP, SYT6, SYVN1, SZT2, TADA2A,
TADA3, TAF13, TAF1A, TAF2, TAF3, TAF4B, TAF9, TAFAZZIN, TAMM41, TANGO6, TAOK3, TARBP1, TASP1, TATDN1, TATDN3, TAX1BP3, TBC1D17, TBC1D19, TBC1D23, TBC1D31, TBC1D32, TBC1D7, TBC1D8B, TBC1D9B, TBCCD1,
TBCE, TBCK, TBK1, TBKBP1, TBL1X, TBL2, TBL3, TBP, TBR1, TCAF2, TCEAL3, TCEAL9, TCF25, TCP1, TCTN2, TDP1, TDRKH, TEC, TECPR2, TEDC2, TEFM, TELO2, TEN1, TEN1-CDK3, TEP1,
TERF2, TESMIN, TET1, TFB1M, TFEB, TFIP11, TFPT, TGIF1, TGS1, THAP3, THAP7, THAP7-AS1, THAP8, THG1L, THOC1, THOC5, THYN1, TICRR, TIGD3, TIGD4, TIMELESS, TIMM10, TIMM13, TIMM17A, TIMM17B,
TIMM21, TIMM23, TIMM29, TIMP1, TIPIN, TIPRL, TK1, TKFC, TLCD1, TLCD5, TLE2, TLE3, TLE5, TLE6, TLL2, TLR1, TLR2, TLR3, TLR6, TM7SF2, TM9SF1, TMA7, TMCC2, TMCO4, TMED1,
TMEM101, TMEM106A, TMEM120B, TMEM126A, TMEM126B, TMEM127, TMEM128, TMEM134, TMEM138, TMEM143, TMEM147, TMEM14B, TMEM161A, TMEM161B, TMEM164, TMEM17, TMEM177, TMEM179B, TMEM181, TMEM184B, TMEM185A, TMEM192, TMEM201, TMEM203, TMEM208,
TMEM209, TMEM214, TMEM219, TMEM220, TMEM232, TMEM237, TMEM244, TMEM253, TMEM255B, TMEM256, TMEM256-PLSCR3, TMEM258, TMEM267, TMEM38B, TMEM41B, TMEM42, TMEM43, TMEM45A, TMEM53, TMEM63C, TMEM67, TMEM68, TMEM72-AS1, TMEM80, TMEM86A,
TMEM87A, TMEM8B, TMEM9, TMEM91, TMEM94, TMEM97, TMIGD2, TMOD1, TMPPE, TMSB15B, TMTC3, TMX2, TMX2-CTNND1, TNFAIP1, TNFRSF12A, TNFRSF1B, TNFRSF4, TNFSF12, TNFSF12-TNFSF13, TNKS2, TNPO1, TNS2, TOB2, TOB2P1, TOM1L2,
TOMM20L, TOMM6, TOMM7, TOMM70, TOP1MT, TOP6BL, TOPBP1, TOR1A, TOR2A, TOR4A, TOX4, TP53, TP53I13, TP53INP2, TP53TG1, TPCN2, TPD52, TPD52L2, TPGS1, TPM2, TPR, TPRKB, TPST1, TRABD, TRADD,
TRAF6, TRAIP, TRANK1, TRAP1, TRAPPC12, TRAPPC13, TRAPPC2B, TRAPPC5, TRAPPC6A, TREML2, TRIAP1, TRIM15, TRIM16, TRIM2, TRIM23, TRIM36, TRIM45, TRIM46, TRIM6-TRIM34, TRIM61, TRIM68, TRIM9, TRIP6, TRIQK, TRMT1,
TRMT10A, TRMT10B, TRMT2B, TRMT6, TRMT61A, TRNAU1AP, TRNP1, TROAP, TRPC1, TRPC4AP, TRPM2, TRUB2, TSACC, TSC1, TSC22D1, TSEN34, TSEN54, TSFM, TSLIG3A, TSPAN13, TSPAN15, TSPAN3, TSPAN32, TSPAN33, TSPAN7,
TSPYL5, TTBK2, TTC12, TTC21A, TTC23L, TTC27, TTC29, TTC38, TTC8, TTK, TTLL1, TTLL3, TTPAL, TUBA1A, TUBA1B, TUBG2, TUBGCP3, TUBGCP4, TUFM, TULP3, TVP23B, TVP23C, TVP23C-CDRT4, TWNK, TXLNB,
TXLNG, TXN2, TXNDC9, TXNRD1, TXNRD2, TYK2, TYMSOS, TYW1, UAP1, UBA6, UBA7, UBAP2, UBE2C, UBE2D3, UBE2D4, UBE2G1, UBE2G2, UBE2I, UBE2N, UBE2Q2P1, UBE2V1, UBE3B, UBFD1, UBIAD1, UBR7,
UBTF, UBXN10, UBXN11, UBXN2A, UBXN6, UBXN7, UBXN8, UCKL1, UGDH, ULBP1, ULBP2, ULK4, UMODL1, UMPS, UNC13B, UNC50, UNC93B1, UPF3A, UPF3B, UQCC3, UQCR10, UQCRC2, UQCRQ, URB1, URB1-DT,
URGCP, UROD, USE1, USF1, USP10, USP11, USP18, USP2, USP28, USP35, USP4, USP40, USP42, USP51, UTP14A, UTP15, UTP20, VAMP3, VAMP7, VASH2, VDAC1, VDR, VEGFA, VIPAS39, VIRMA,
VKORC1, VMA12, VMA22, VMP1, VNN2, VPS11, VPS13C, VPS16, VPS25, VPS28, VPS33A, VPS35L, VPS37A, VPS53, VRK3, VTI1A, VTRNA1-1, VTRNA1-3, VTRNA2-1, WARS2, WASHC2A, WASHC3, WBP2, WBP2NL, WBP4,
WDR12, WDR17, WDR18, WDR3, WDR35, WDR38, WDR4, WDR45, WDR47, WDR5B, WDR6, WDR62, WDR73, WDR74, WDR81, WDR83, WDR83OS, WDR89, WDR93, WDSUB1, WFS1, WHAMM, WHAMMP2, WIPI2, WNK3,
XAB2, XKRX, XRCC2, XRN2, XTBD1, XXYLT1, XYLT2, YAE1, YDJC, YEATS2, YES1, YIPF1, YIPF3, YJU2, YJU2B, YOD1, YTHDF2, YWHAQ, ZBBX, ZBED2, ZBED3, ZBED5, ZBED8, ZBTB14, ZBTB17,
ZBTB26, ZBTB45, ZBTB7B, ZC2HC1C, ZC3HC1, ZCCHC17, ZDHHC14, ZDHHC15, ZDHHC16, ZDHHC23, ZDHHC4, ZDHHC7, ZDHHC9, ZEB1, ZFAND4, ZFAT, ZFP1, ZFP3, ZFP30, ZFP37, ZFP62, ZFP69B, ZFP82, ZFP90, ZFP91,
ZFP91-CNTF, ZFPL1, ZFTRAF1, ZFYVE1, ZFYVE9, ZGRF1, ZKSCAN7, ZMYM5, ZMYND10, ZMYND11, ZNF107, ZNF114, ZNF12, ZNF132, ZNF133, ZNF142, ZNF148, ZNF165, ZNF169, ZNF17, ZNF175, ZNF18, ZNF20, ZNF202, ZNF204P,
ZNF208, ZNF212, ZNF22-AS1, ZNF221, ZNF223, ZNF229, ZNF23, ZNF230, ZNF233, ZNF236, ZNF250, ZNF251, ZNF252P, ZNF252P-AS1, ZNF254, ZNF257, ZNF268, ZNF274, ZNF28, ZNF284, ZNF285, ZNF286A, ZNF286B, ZNF3, ZNF300,
ZNF32, ZNF322, ZNF324B, ZNF331, ZNF333, ZNF334, ZNF337, ZNF33B, ZNF341, ZNF343, ZNF346, ZNF354A, ZNF354B, ZNF354C, ZNF37A, ZNF382, ZNF391, ZNF396, ZNF398, ZNF408, ZNF41, ZNF414, ZNF420, ZNF425, ZNF428,
ZNF43, ZNF433, ZNF438, ZNF44, ZNF442, ZNF443, ZNF444, ZNF445, ZNF446, ZNF451, ZNF471, ZNF473CR, ZNF480, ZNF483, ZNF487, ZNF488, ZNF491, ZNF492, ZNF497, ZNF502, ZNF510, ZNF519, ZNF524, ZNF527, ZNF528,
ZNF532, ZNF540, ZNF544, ZNF547, ZNF548, ZNF554, ZNF555, ZNF559-ZNF177, ZNF561, ZNF562, ZNF565, ZNF569, ZNF572, ZNF573, ZNF574, ZNF576, ZNF578, ZNF579, ZNF582, ZNF584, ZNF585B, ZNF594, ZNF599, ZNF600, ZNF605,
ZNF613, ZNF616, ZNF619, ZNF620, ZNF621, ZNF623, ZNF624, ZNF630, ZNF646, ZNF653, ZNF658, ZNF668, ZNF670, ZNF670-ZNF695, ZNF671, ZNF674, ZNF677, ZNF680, ZNF683, ZNF687, ZNF70, ZNF700, ZNF702P, ZNF704, ZNF710,
ZNF717, ZNF721, ZNF724, ZNF726, ZNF737, ZNF74, ZNF747, ZNF763, ZNF77, ZNF771, ZNF774, ZNF777, ZNF778, ZNF780B, ZNF781, ZNF784, ZNF785, ZNF786, ZNF789, ZNF79, ZNF793, ZNF799, ZNF8, ZNF81, ZNF823,
ZNF829, ZNF830, ZNF836, ZNF837, ZNF843, ZNF844, ZNF845, ZNF846, ZNF85, ZNF850, ZNF878, ZNF879, ZNF883, ZNG1C, ZNG1E, ZNHIT1, ZNHIT3, ZNRF1, ZNRF2, ZP3, ZPBP, ZRANB2-AS1, ZSCAN20, ZSCAN21, ZSCAN22,
ZSCAN25, ZSCAN31, ZSWIM1, ZW10, ZWINT, ZXDB
